Phenotype: increased placenta weight
Species: Rattus norvegicus
Database: Rat Genome Database, Mammalian Phenotype annotations
Description: increase in the weight of the organ of metabolic interchange between fetus and mother
Identifier: MP:0004920
Parent terms: is a abnormal placenta weight; is a enlarged placenta

Genes whose perturbation gives this phenotype (1):
- Foxo4 (forkhead box O4): PMID:36607602
